Alanine biosynthesis
Mus musculus, PANTHER Pathway, Enrichment Map gene sets

Identifier: P02724
Note: members projected from human orthologs

Genes (2):
Bcat1 Bcat2
